establishment or maintenance of actin cytoskeleton polarity
Rattus norvegicus, Gene Ontology annotations

Any cellular process that results in the specification, formation or maintenance of polarized actin-based cytoskeletal structures.

Identifier: GO:0030950
Parent terms: is a actin cytoskeleton organization; is a establishment or maintenance of cytoskeleton polarity
Aspect: biological process
Evidence codes: IEA electronic annotation; IMP mutant phenotype; ISO sequence orthology; ISS sequence or structural similarity

Genes annotated directly (5):
- Aqp1 (aquaporin 1): involved in, ISS; ISO
- Arhgap35 (Rho GTPase activating protein 35): involved in, ISS; IEA; ISO
- Nckap1 (NCK-associated protein 1): acts upstream of or within, ISO
- Pdlim1 (PDZ and LIM domain 1): involved in, IMP PMID:22659164
- Rhoa (ras homolog family member A): involved in, ISO
